Mizolastine H1-Antihistamine Action
Mus musculus, SMPDB, Enrichment Map gene sets

Identifier: SMP0060230
Note: members projected from human orthologs

Genes (8):
- Gng2 (guanine nucleotide binding protein (G protein), gamma 2)
- Gnb1 (guanine nucleotide binding protein (G protein), beta 1)
- Prkcb (protein kinase C, beta)
- Gnaq (guanine nucleotide binding protein, alpha q polypeptide)
- Plcb1 (phospholipase C, beta 1)
- Nfkb1 (nuclear factor of kappa light polypeptide gene enhancer in B cells 1, p105)
- Hrh1 (histamine receptor H1)
- Itpr1 (inositol 1,4,5-trisphosphate receptor 1)
